Disease: chromosome 1p36 deletion syndrome
Species: Drosophila melanogaster
Database: Alliance of Genome Resources disease annotations
Description: A chromosomal deletion syndrome that has material basis in by deletion of the chromosome 1p36 region and is characterized by severe intellectual disability, a small head, deep-set eyes with straight eyebrows, midface hypoplasia, a broad, flat nose, a pointed chin and low-set ears.
Identifier: DOID:0060410
Synonyms: 1p36.33 deletion; 1p36 deletion syndrome; chromosome 1, 1p36 deletion syndrome; chromosome 1p36 deletion syndrome, distal; deletion 1p36; monosomy 1p36
Parent terms: is a chromosomal deletion syndrome
Evidence codes: IEA electronic annotation

Associated genes (3):
- cas (castor): implicated via orthology, IEA based on Casz1 (Mmu)
- Hk (Hyperkinetic): implicated via orthology, IEA based on Kcnab2 (Mmu)
- CG7512 (uncharacterized protein): implicated via orthology, IEA based on Casz1 (Mmu)
